Gene list: TRIM65
Species: Homo sapiens
Database: Harmonizome dataset Pathway Commons Protein-Protein Interactions
Description: tripartite motif containing 65.  (NCBI Entrez Gene Database, 201292)
Link: http://www.ncbi.nlm.nih.gov/gene/201292
Set type: interacting protein
Association: protein-protein associations from low-throughput or high-throughput protein-protein interaction data
Measurement: association by data aggregation

Genes (12):
ANAPC11, ELAVL1, MARCHF7, MKRN3, RBCK1, SRPK1, TNRC6A, TNRC6B, UBC, UBE2U, UBE2Z, UBE3A
